Transcription factor: IRF9 (interferon regulatory factor 9)
Species: Homo sapiens
Database: ChEA3 tissue library, hematopoietic
Content: genes co-expressed with the factor in samples of this tissue

Co-expressed genes (300):
OR4E2, OR9G3P, GTF2IP14, SLC9C2, GTF2IP5, RGS2, PLAC8, ODF1, HMGB3P2, RP11-435F17.3, RP11-751L19.1, RFT1, RP11-179G8.1, RPL26P34, ACAP2, RP11-355K23B.1, GRK4, RP11-1149M3.2, SETP22, ATP5MGP2, PPIAP15, HMGN2P38, AZU1P1, DUX4L18, TBC1D23,
RPL7AP23, GPR65, SDCBP, DUSP5, TAP1, HMGB3P6, HMGN2P32, PRPSAP2, SPRN, RP4-738P11.3, ING3, ZNF141, TBC1D10A, RPL3P13, MX1, BICRAL, GPAT4, DUSP8P5, HMGN2P25, TTC9C, LSM5, CCDC6, SHISA5, ACTBP12, IRF7,
HLA-E, IGSF6, RPL10P5, PPIAP3, NUAK2, HLA-DRB3, CEP15, VPS33A, IRF1, CCR7, RALYL, RP11-9G10.1, GATAD2B, USE1, IGKV1OR9-2, NACAP8, COXFA4L3, SLAMF7, IGKV1OR2-2, MX2, CCL22, HMGN2P23, POLD4, GBP1, IFI35,
LAMP3, BUB1P1, AC010733.5, AC073987.2, TRAF1, IDO1, SIGLEC9, IGLVV-66, B2M, IL4I1, KB-1433G4.1, TAPBP, LSP1, CTD-2538G9.3, RNF19BPX, AC112220.2, TRBJ1-2, HIKESHI, FCER1G, CD274, RP3-499B10.3, IL21R, EBI3, RP11-672A2.7, LAP3,
ZNF394, MED29, CSF2RA, MIEN1, APOBEC3G, RP1-164F3.8, DEFB115, IGHVIII-47-1, PSMB9, ENSAP2, HLA-DRB1, CXCL16, CHEK2P4, AC090955.5, KPLCE, RP11-1324A7.2, KLRA1P, DIRAS2, AC108059.1, RP11-186O14.7, NUP210P2, ATP5F1EP2, FILIP1, RPS12P15, DDX4,
EPHB1, SNRPN, CRKL, TMSB4XP4, CEACAM7, TPRX1P1, CLCP1, HLA-H, ZMAT5, GSTK1, HIGD1AP11, OR5G3, CRLF2, LRRC27, CD83, CTD-2643K12.1, RP11-811O14.1, IGLVI-38, RP5-967N21.2, CERS5, KRT18P35, HLA-DMA, RP11-219G10.1, IGSF11, B3GNT2P1,
PLA2G7, RP11-363G10.3, MMP12, IFI27, COA4, AKAP14, CIMAP1B, RP1-137F1.3, MTRES1, GTF2H1, CFB, DRD5, HSFY2, NRDE2, SERPINB7, MMP19, SIGLEC7, MRPS12, RP11-353J17.3, RP11-12K11.1, GTF2IP2, IFITM2, BIRC3, TUBA4A, ZNF786,
CCDC69, ACP5, RP4-756H11.5, TXN, ARPC3P2, IFI30, U66059.29, UBE2FP3, LL0XNC01-37G1.2, AL353662.1, USH2A, ADAMDEC1, MMP7, RP1-223H12.5, DACT3, RP11-359B20.5, RAMP1, CCL19, CCDC50, ISG20, H4C16, OASL, RP11-680H20.1, PGAM1P11, PPP1R13B,
RP11-231P20.2, SACK1F, PSMB8, CYB561A3, TCP11X1, NINJ1, HLA-DQB1, KCTD9P5, CXCL5, ZBED2, SYNGR2, RP11-566K19.9, DNAJC17, PPFIA1, ACBD5, AC008171.1, FGF3, OAS1, NAPSB, OR7E108P, ZBTB32, SCAMP5, IL10RA, SCIMP, AC096664.1,
B3GNTL1P2, CTDNEP1, SPG11, HNRNPA1P44, BCL2L14, LRFN3, RP11-252I13.1, BTN2A1, BLOC1S1, SIGLEC1, IFNWP5, ACTR3BP4, CD40, RP11-115A15.2, CYRIA, OR6K4P, SLC2A10, PLA2G4C, RP11-781P14.3, RP11-415H23.4, LGMN, DNTTIP2, COMMD6, PSMB10, PSME2,
LILRA3, TUBAP1, COX6A1, FBXW4, HIGD2A, PRR23D2, TMEM220, AL133247.3, GABARAP, AC112198.1, HCK, ENTHD1, RP13-492C18.1, ALDH2, UCP2, PLEKHM1, HLA-DOB, H3P6, AF165138.7, HLA-DMB, AMZ2P1, RP11-648L3.1, ANKRD40, CYP27A1, RPS3AP23,
RP1-186E20.1, RP11-20I6.1, PMM2, PRR23D1, OR2A4, AL645728.1, HSPE1P23, KYNU, RASL10B, RP11-445P17.6, P2RX5-TAX1BP3, HLA-A, FAM74A4, AOAH, MRPL21, AC007272.3, TNFRSF13B, DEFB121, HLA-C, GPR75, ABI1, AC026369.1, CD74, UBE2L6, GBP2
